Organism: Caenorhabditis elegans
Source: Alliance of Genome Resources disease annotations
Evidence codes: IEA electronic annotation

Associated genes (1):
- nmr-2 (Ionotropic glutamate receptor C-terminal domain-containing protein;PBPe domain-containing protein): implicated via orthology, IEA based on GRIN2B (Hsa)

Disease: developmental and epileptic encephalopathy 27
A developmental and epileptic encephalopathy characterized by early onset seizures, delayed psychomotor development and intellectual disability with variable severity that has material basis in heterozygous mutation in the GRIN2B gene on chromosome 12p12.
Identifier: DOID:0080444
Synonyms: DEE27; early infantile epileptic encephalopathy 27; EIEE27
Parent terms: is a early infantile epileptic encephalopathy; is a autosomal dominant disease; is a developmental and epileptic encephalopathy
